Transcription factor: ZNF787 (zinc finger protein 787)
Species: Homo sapiens
Database: ChEA3 tissue library, fibroblast
Content: genes co-expressed with the factor in samples of this tissue

Co-expressed genes (300):
PKN1 CTB-50L17.10 STRN4 U2AF2 SCAF1 RABL6 SENP3 ZNF205 CENPB SART1 LONP1 FBXL19 IRF2BP1 REXO1 H1-10 NELFB TAOK2 MAP7D1 OGFR STK11 DAPK3 UPF1 SCRIB BAG6 GIPC1
PPP1R9B LEMD2 LSM14B CSNK1G2 FKBP8 CAPN15 CACTIN CEP131 KLF16 ERF DGKZ GRK2 TMEM259 ARFGAP1 CLUH USF2 ZNF653 SNRNP70 RAB35 SF3A2 FSCN1 ATXN7L3 FZR1 ZNF316 ATAD3A
RNF40 RBM42 DVL1 EEF2 SPINDOC INO80E PSMD3 GNB2 CEP170B INTS1 PRKCSH CDC34 DCAF15 PHRF1 ZNF865 SLC2A4RG ALYREF PTPA SBF1 MTA1 XAB2 EVI5L ANAPC2 TRIR SYMPK
MAZ TMEM250 ZNF282 SUPT5H SLC4A2 DHX37 GAK PPP6R1 LLGL1 CTDP1 AKT2 ZNF598 UBTF GNA11 NACC1 BCAR1 LRFN4 AP3D1 TELO2 AKT1 PES1 AXIN1 ZBTB7B CTBP1 RPS6KA4
PPP1R12C TSC22D4 MAP2K2 DNM2 MTA2 AP2A1 SGTA CALM3 KCTD17 SMG5 USP5 UBALD1 LMNB2 ABHD17A CCAR2 H2AX NEURL4 CDC37 ARHGEF1 HOMER3 RPTOR MEX3D BTBD2 EIF3B RING1
DRAP1 CLASRP AP1S1 TRAF7 TBC1D10B ZNF777 HNRNPL TRIM28 ARHGDIA PTMS ZBTB12 KDM5C MIB2 GTF2F1 KHSRP PLCB3 KLC2 REPIN1 PFKL MOGS MLLT1 GMEB2 MBD3 ZNF512B CARM1
CMTR1 CBARP WRNIP1 HGS TLE5 CIC GATAD2A PNPLA6 KCTD2 SYDE1 FXR2 DHX38 PLCG1 HNRNPUL2-BSCL2 TRIP6 PRRC2A SLC16A3 SSBP4 SH3GLB2 EPN1 CLPTM1 UBXN6 PTBP1 DNAJC5 AKAP8L
ZNF628 DNAJB2 STX5 GDI1 ARHGAP39 TAB1 GSK3A PFDN6 PWWP2B MGRN1 SRRT NUMA1 RAVER1 PPAN VARS1 SLC39A7 RAB11FIP3 DDX23 SBNO2 BAHD1 FAM171A2 ZNF646 RANGAP1 PPP1R37 GLYR1
ESRRA DIDO1 PACSIN2 MZT2B SCAP YKT6 YBX1 PPP5C SCYL1 INTS15 GTF3C1 NOC2L EIF4G1 BAX GGT7 MYO9B HNRNPUL1 VPS51 CASKIN2 ZC3H7B TMEM240 TBKBP1 ARL8A PRR12 PITPNM1
ZFTRAF1 DBN1 SF1 PELP1 ADRM1 UBA1 EIF4H CHMP4B PRPF6 KIFC3 PPDPF THOP1 FBRS DDB1 CHD4 DHX30 BRSK1 MED25 TNK2 MED24 GPSM1 EDC4 MARK2 POLD1 GCN1
EHMT2 HIRA CDC42BPB MAPK8IP1 NOP53 SAMD1 APH1A RHOT2 NCOR2 CD2BP2 RCC1L DGCR2 LMF2 NDOR1 GNAS TCF3 CNOT3 CLCN7 GTF2H4 PPP6R2 DLG4 GNB1 AP2A2 KIFC2 SLC66A2
EIF3G PRPF19 OGDH GNL1 PKM SLC38A10 SND1 LRP3 DLST ISOC2 POLRMT ARHGEF18 GTPBP1 FLNA ADD1 ANXA6 USP19 EXOC7 IRAK1 ORMDL3 CLIP2 GTPBP6 GNAI2 LRRC45 OTUD5
